Organism: Homo sapiens
Source: Human Phenotype Ontology gene annotations

Genes with this phenotype in their diseases (21):
- OAS2 (2'-5'-oligoadenylate synthetase 2): autoimmune interstitial lung, joint, and kidney disease (OMIM:621409, 1/1)
- HPS1 (HPS1 biogenesis of lysosomal organelles complex 3 subunit 1): Hermansky-Pudlak syndrome 1 (OMIM:203300)
- PLVAP (plasmalemma vesicle associated protein): diarrhea 10, protein-losing enteropathy type (OMIM:618183, 1/1)
- TAOK1 (TAO kinase 1): developmental delay with or without intellectual impairment or behavioral abnormalities (OMIM:619575, 1/20)
- AMACR (alpha-methylacyl-CoA racemase): congenital bile acid synthesis defect 4 (OMIM:214950, 1/1); Congenital bile acid synthesis defect type 4 (ORPHA:79095, occasional)
- IL10RA (interleukin 10 receptor subunit alpha): inflammatory bowel disease 28 (OMIM:613148, 1/1)
- RBCK1 (RANBP2-type and C3HC4-type zinc finger containing 1): polyglucosan body myopathy 1 with or without immunodeficiency (OMIM:615895, 2/3)
- F5 (coagulation factor V): Congenital factor V deficiency (ORPHA:326, very rare)
- ACVRL1 (activin A receptor like type 1): telangiectasia, hereditary hemorrhagic, type 2 (OMIM:600376)
- PTEN (phosphatase and tensin homolog): Juvenile polyposis of infancy (ORPHA:79076, frequent)
- ENG (endoglin): telangiectasia, hereditary hemorrhagic, type 1 (OMIM:187300); Generalized juvenile polyposis/juvenile polyposis coli (ORPHA:329971, frequent)
- TTC7A (tetratricopeptide repeat domain 7A): gastrointestinal defects and immunodeficiency syndrome 1 (OMIM:243150, 3/5)
- GREM1 (gremlin 1, DAN family BMP antagonist): Hereditary mixed polyposis syndrome (ORPHA:157794, very frequent)
- ARPC1B (actin related protein 2/3 complex subunit 1B): platelet abnormalities with eosinophilia and immune-mediated inflammatory disease (OMIM:617718, 1/3)
- SHARPIN (SHANK associated RH domain interactor): autoinflammation with episodic fever and immune dysregulation (OMIM:620795, 1/2)
- WAS (WASP actin nucleation promoting factor): Wiskott-Aldrich syndrome (OMIM:301000, 1/1); Wiskott-Aldrich syndrome (ORPHA:906, frequent)
- SMAD4 (SMAD family member 4): juvenile polyposis syndrome (OMIM:174900, occasional); Generalized juvenile polyposis/juvenile polyposis coli (ORPHA:329971, frequent)
- IFIH1 (interferon induced with helicase C domain 1): Aicardi-Goutieres syndrome 7 (OMIM:615846, 1/5)
- BMPR1A (bone morphogenetic protein receptor type 1A): juvenile polyposis syndrome (OMIM:174900, occasional); Hereditary mixed polyposis syndrome (ORPHA:157794, very frequent); Generalized juvenile polyposis/juvenile polyposis coli (ORPHA:329971, frequent); 1 more
- ARPC5 (actin related protein 2/3 complex subunit 5): immunodeficiency 113 with autoimmunity and autoinflammation (OMIM:620565, 2/2)
- CYP7B1 (cytochrome P450 family 7 subfamily B member 1): congenital bile acid synthesis defect 3 (OMIM:613812, 1/1)

Phenotype: Hematochezia
The passage of fresh (red) blood per anus, usually in or with stools. Most rectal bleeding comes from the colon, rectum, or anus.
Identifier: HP:0002573
Synonyms: Rectal bleeding
Parent terms: is a Gastrointestinal hemorrhage; is a Bloody diarrhea
